Organism: Homo sapiens
Source: Harmonizome dataset HPO Gene-Disease Associations
Set type: phenotype
Association: gene-phenotype associations by mapping disease genes to disease phenotypes
Measurement: association by data aggregation

Genes (638):
A2ML1, ABAT, ABCA1, ABCA12, ABCA5, ABCC9, ABCD3, ABHD5, ACOX1, ACSL4, ACTB, ACTG1, ADA, ADAM17, ADAMTS18, ADAMTS2, ADAMTSL2, ADAR, ADNP, AFF2, AHDC1, AHI1, AIP, AKT1, AKT3,
ALDOA, ALG3, ALOX12B, ALOXE3, ALX1, ALX3, ALX4, AMACR, AMER1, AMMECR1, ANK1, ANKH, ANKRD11, ANO3, ANTXR1, AP1S1, AP3B1, AP4E1, APCDD1, APOB, APOE, APTX, ARID1A, ARID1B, ARL13B,
ARL6, ARVCF, ARX, ASCL1, ASPH, ASXL1, ATP6V0A2, ATP7A, ATR, ATRIP, ATRX, B3GALT6, B3GAT3, B3GLCT, B4GALT7, B9D1, BANF1, BAZ1B, BBIP1, BBS1, BBS10, BBS12, BBS2, BBS4, BBS5,
BBS7, BBS9, BCOR, BCR, BCS1L, BDNF, BLNK, BMP1, BMP2, BMP4, BMPER, BPNT2, BRAF, BRCA2, BRIP1, BUB1, BUB1B, BUB3, C12orf57, C2CD3, CAMKMT, CAMTA1, CANT1, CASK, CBL,
CC2D2A, CCBE1, CCDC22, CCDC8, CCND2, CCNQ, CD79A, CD79B, CD96, CDH3, CDON, CEP152, CEP290, CEP41, CEP57, CERS3, CHD7, CHL1, CHN1, CHRNA1, CHRNA7, CHRND, CHRNG, CHST14, CHST3,
CHSY1, CLDN1, CLIP2, CLP1, CNTN4, COL11A1, COL11A2, COL18A1, COL1A1, COL3A1, COL5A1, COL5A2, COL7A1, COLEC11, COMT, COX7B, CP, CPAP, CPLANE1, CRBN, CREBBP, CRKL, CSPP1, CTC1, CTDP1,
CTLA4, CTNND2, CUL4B, CUL7, CYP27A1, CYP4F22, DCHS1, DCLRE1C, DDB2, DDHD2, DDX11, DEAF1, DHCR24, DHCR7, DHODH, DIS3L2, DKC1, DLG3, DNMT3A, DNMT3B, DOCK7, DOK7, DOLK, DPM1, DSC3,
DSE, DSG4, DSP, DUX4, DYNC1H1, DYNC2H1, DYNC2I1, DYNC2I2, EBP, ECEL1, EDA, EDA2R, EDAR, EDN3, EDNRB, EFEMP2, EFNB1, EFTUD2, EHMT1, EIF2AK3, ELN, EP300, EPHX1, EPHX2, EPS8L3,
ERCC1, ERCC2, ERCC4, ERCC6, ERF, ESCO2, ETFA, ETFB, ETFDH, EXT1, EZH2, FAM111A, FAM20A, FAM20C, FANCA, FANCB, FANCC, FANCD2, FANCE, FANCF, FANCG, FANCI, FANCL, FANCM, FAT4,
FBN1, FBXL4, FBXO31, FERMT1, FGD1, FGF10, FGF20, FGF3, FGF5, FGFR1, FGFR2, FGFR3, FIG4, FLII, FLNA, FNBP4, FOXC1, FOXC2, FOXG1, FOXL2, FRAS1, FREM1, FREM2, FRG1, FTL,
FUCA1, GABRD, GATA1, GATA2, GATA4, GBA1, GDNF, GJA1, GJB2, GJB6, GLI3, GNE, GNPTAB, GNS, GP1BB, GPC3, GPC4, GPC6, GRIP1, GSC, GTF2I, GTF2IRD1, HBA1, HBA2, HBB,
HDAC4, HDAC8, HGSNAT, HHAT, HIC1, HIRA, HLA-B, HLA-DPB1, HMGA2, HR, HRAS, HSD17B4, HSPG2, IDUA, IFIH1, IFT122, IFT27, IFT43, IFT80, IGBP1, IGHM, IGLL1, IL1RAPL1, IL2RG, IL7R,
INPP5E, IRF6, IRX5, ITGA6, ITGA8, ITGB4, JAG1, KANSL1, KAT6B, KCNAB2, KCNE5, KCNJ2, KCNJ8, KCNK9, KCTD1, KDM5C, KDM6A, KIF11, KIF7, KIFBP, KIT, KMT2A, KMT2D, KPTN, KRAS,
KRT17, KRT71, KRT74, KRT81, KRT83, KRT85, KRT86, LDLR, LEMD3, LETM1, LIFR, LIG4, LIMK1, LIPH, LIPN, LMBRD1, LMNA, LPAR6, LPL, LRP2, LRP4, LRPPRC, LRRC8A, LZTFL1, MAFB,
MAN1B1, MAN2B1, MAP2K1, MAP2K2, MAPK1, MAPT, MASP1, MBD5, MBTPS2, MCPH1, MECP2, MED12, MEF2C, MEGF8, MGAT2, MID1, MITF, MKKS, MKS1, MLPH, MMP1, MOGS, MPC1, MPLKIP, MPST,
MVK, MYCN, MYD88, MYH3, NAA10, NAGLU, NBAS, NBN, NDN, NECTIN1, NECTIN4, NELFA, NF1, NFIX, NHP2, NIPAL4, NIPBL, NOP10, NOTCH2, NPHP1, NRAS, NSD1, NSD2, NSDHL, NSUN2,
OBSL1, OCRL, OFD1, ORC1, OTX2, PAFAH1B1, PALB2, PANK2, PARK7, PAX3, PCNT, PDE4D, PDE6D, PDHX, PEX1, PEX10, PEX11B, PEX12, PEX13, PEX14, PEX16, PEX19, PEX2, PEX26, PEX3,
PEX5, PEX6, PEX7, PGAP3, PHF6, PHF8, PHGDH, PHOX2B, PIEZO2, PIGA, PIGL, PIGN, PIGO, PIGV, PIK3CA, PIK3R1, PIK3R2, PITX2, PKP1, PLCD1, PLOD1, PNPLA1, POLH, POLR1C, POLR1D,
PPM1B, PQBP1, PRDM16, PREPL, PRKAR1A, PRRX1, PRTN3, PTCH1, PTEN, PTPN11, PTPN22, PUS1, PYCR1, QARS, RAB18, RAB23, RAB3GAP2, RAB40AL, RAD21, RAD51C, RAF1, RAG1, RAG2, RAI1, RAPSN,
RAX, RB1, RBBP8, RBM10, RBPJ, RECQL4, RET, RFC2, RIN2, RIPK4, RIT1, RMRP, RNASEH2A, RNASEH2B, RNASEH2C, RNF135, RNU4ATAC, ROR2, RPGRIP1L, RPL21, RPL26, RPS19, RPS6KA3, RTEL1, SALL1,
SALL4, SAMHD1, SAT1, SATB2, SC5D, SCARF2, SCN4A, SDCCAG8, SEMA3E, SEMA5A, SEPTIN9, SETBP1, SETD5, SF3B4, SGSH, SH3PXD2B, SHANK3, SHOC2, SIM1, SKI, SKIC3, SLC16A2, SLC17A5, SLC2A10, SLC35A2,
SLC39A13, SLC39A4, SLC3A1, SLC9A6, SLCO5A1, SLX4, SMAD4, SMARCA2, SMARCA4, SMARCB1, SMARCE1, SMC1A, SMC3, SMCHD1, SMOC1, SNAI2, SNAP29, SNRPE, SNRPN, SOS1, SOX10, SOX11, SOX18, SOX9, SPINK5,
SPRED1, SRCAP, ST14, STAC3, STRA6, SULF1, SUMF1, SYNJ1, SZT2, TBL2, TBX1, TBX15, TBX2, TBX22, TBX3, TBX4, TBX6, TCF3, TCF4, TCOF1, TCTN1, TCTN2, TCTN3, TERC, TERT,
TFAP2A, TFAP2B, TGFB2, TGM1, THOC6, TINF2, TMCO1, TMEM138, TMEM216, TMEM231, TMEM237, TMEM67, TNFRSF1A, TNNI2, TNNT3, TNXB, TOR1A, TP63, TPM2, TRAF3IP2, TRAPPC9, TREX1, TRIM32, TRPS1, TTC8,
TTI2, TTPA, TUBGCP6, TWIST2, UBE2A, UBE3B, UFD1, UMPS, UQCC2, UROS, USB1, VIPAS39, VPS13B, VPS33B, WASHC5, WDPCP, WDR19, WDR35, WNT10A, WNT5A, WNT7A, WRAP53, XPA, XPC, XYLT1,
YARS2, YWHAE, ZBTB18, ZBTB20, ZBTB24, ZC4H2, ZDHHC15, ZEB2, ZIC2, ZMPSTE24, ZNF423, ZNF469, ZSWIM6

Gene list: abnormality of the periorbital region
An abnormality of the region situated around the orbit of the eye. (Human Phenotype Ontology, HP_0000606)
Link: http://compbio.charite.de/hpoweb/showterm?id=HP:0000606
